# glycolate biosynthetic process

Organism: Gallus gallus
Source: Gene Ontology annotations
Aspect: biological process
Evidence codes: IBA biological aspect of ancestor; IEA electronic annotation

The chemical reactions and pathways resulting in the formation of glycolate, the anion of hydroxyethanoic acid (glycolic acid).

Genes annotated directly (1):
- PARK7 (Parkinsonism associated deglycase): involved in, IBA; IEA

Identifier: GO:0046295
Synonyms: glycolate anabolism; glycolate biosynthesis; glycolate formation; glycolate synthesis
Parent terms: is a glycolate metabolic process; is a primary alcohol biosynthetic process; is a monocarboxylic acid biosynthetic process
